Organism: Homo sapiens
Source: HGNC gene groups

Death associated protein kinases (5):
- DAPK2 (death associated protein kinase 2)
- STK17A (serine/threonine kinase 17a)
- DAPK3 (death associated protein kinase 3)
- STK17B (serine/threonine kinase 17b)
- DAPK1 (death associated protein kinase 1)

Myosin light chain family (7):
MYLK MYLK2 MYLK3 MYLK4 OBSCN SPEG TTN

Family (20):
MARK3, MELK, SIK2, MARK4, PRKAA2, HUNK, NIM1K, MARK2, STK11, NUAK2, MARK1, CHEK1, BRSK1, SIK1, SIK3, SNRK, BRSK2, PRKAA1, PASK, NUAK1

PIM family (3):
- PIM3 (Pim-3 proto-oncogene, serine/threonine kinase)
- PIM2 (Pim-2 proto-oncogene, serine/threonine kinase)
- PIM1 (Pim-1 proto-oncogene, serine/threonine kinase)

Tribbles pseudokinase family (4):
STK40 TRIB1 TRIB2 TRIB3

Doublecortin like family (3):
DCLK3 DCLK2 DCLK1

Protein D family (3):
- PRKD3 (protein kinase D3)
- PRKD2 (protein kinase D2)
- PRKD1 (protein kinase D1)

Protein serine H family (2):
PSKH1, PSKH2

Testis specific serine family (7):
TSSK1A, TSSK4, TSSK1B, TSSK2, TSSK3, TSSK5P, TSSK6

CAMK2 family (4):
CAMK2A CAMK2B CAMK2D CAMK2G

Phosphorylase catalytic subunit gamma family (2):
- PHKG1 (phosphorylase kinase catalytic subunit gamma 1)
- PHKG2 (phosphorylase kinase catalytic subunit gamma 2)

CAMK1 family (5):
CAMK1, CAMK1D, CAMK1G, CAMK4, PNCK

CASK family (1):
- CASK (calcium/calmodulin dependent serine protein kinase)

Checkpoint 2 family (1):
CHEK2

STK33 family kinases (1):
STK33

CAMKV family (1):
- CAMKV (CaM kinase like vesicle associated)

MAPK interacting serine/threonine family (2):
MKNK1 MKNK2

MAPKAPK family (3):
MAPKAPK2 MAPKAPK3 MAPKAPK5

TRIO family (2):
KALRN, TRIO

Gene group: CAMK kinase families
References: PMID:31394063.
Identifier: HGNC group 1630
Child terms with annotated genes: Death associated protein kinases (DAPK) (5); Myosin light chain kinase family (MYLK) (7); CAMK-like family (20); PIM kinase family (PIM) (3); Tribbles pseudokinase family (TRIB) (4); Doublecortin like kinase family (DCLK) (3); Protein kinase D family (PRKD) (3); Protein serine kinase H family (PSKH) (2); Testis specific serine kinase family (TSSK) (7); CAMK2 family (CAMK2) (4); Phosphorylase kinase catalytic subunit gamma family (PHKG) (2); CAMK1 family (CAMK1) (5); CASK family (CASK) (1); Checkpoint kinase 2 family (CHEK2) (1); STK33 family kinases (STK33) (1); CAMKV family (CAMKV) (1); MAPK interacting serine/threonine kinase family (MKNK) (2); MAPKAPK family (MAPKAPK) (3); TRIO family (TRIO) (2)
